GO term: cerebellar Purkinje cell-granule cell precursor cell signaling
Species: Mus musculus
Database: Gene Ontology annotations
Description: Any process that mediates the transfer of information from Purkinje cells to granule cell precursors.
Identifier: GO:0021937
Parent terms: is a cell-cell signaling
Aspect: biological process
Evidence codes: IEA electronic annotation; IGI genetic interaction

Genes annotated directly (2):
- Lhx1 (LIM homeobox protein 1): acts upstream of or within, IGI with Lhx5 (occurs in cerebellum) PMID:17664423 | involved in, IEA
- Lhx5 (LIM homeobox protein 5): acts upstream of or within, IGI with Lhx1 (part of regulation of cerebellar granule cell precursor proliferation; occurs in cerebellum) PMID:17664423 | involved in, IEA
